acromesomelic dysplasia 2C, Hunter-Thompson type
Homo sapiens, GenCC gene-disease validity submissions

Identifier: MONDO:0008717

Genes (1):
- GDF5 (growth differentiation factor 5): supportive (autosomal recessive, Orphanet) PMID:8589725
